Set: PMC8346236-NIHMS1724355-supplement-6.xlsx-mAEC Down genes-Tead peaks-Unnamed 3
Species: Homo sapiens
Database: Enrichr library Rummagene signatures
Study: PMC8346236
Set type: gene sets mined from supplementary tables of open-access papers
Resource: https://rummagene.com/

Labelled down (20):
KIFC3 VGLL3 LOX SCARA3 MUC2 ITGB4 KRT17 BCAM AGRN LTBP1 LOXL2 AMOTL2 CERCAM CCDC9B ANKUB1 GASK1B LGALS1 JAG2 KRT5 SERPINB2
